Relations of Homo sapiens MPP3 in curated interaction databases, through Pathway Commons

MPP3 interacts with APP (BioGRID) [PMID 21832049]; ARL2BP (IntAct/BioGRID) [PMID 21988832]; B3GNTL1 (IntAct) [PMID 16169070]; BTBD1 (IntAct/BioGRID) [PMID 32296183]; CADM1 (BioGRID/HPRD) [PMID 13679854]; CCDC137 (IntAct/BioGRID) [PMID 16169070]; CRABP1 (IntAct/HPRD) [PMID 16169070]; ERBIN (BioGRID) [PMID 15123239]; EZR (IntAct/BioGRID) [PMID 21988832]; FAM171B (IntAct/BioGRID) [PMID 21988832]; FBXO7 (BioGRID) [PMID 27503909]; GNG7 (IntAct/BioGRID) [PMID 16169070]; HAP1 (IntAct/BioGRID/HPRD) [PMID 16169070]; HPCAL1 (BioGRID) [PMID 11707406]; HSH2D (IntAct/BioGRID) [PMID 21988832]; IDUA (IntAct/HPRD) [PMID 16169070]; INSM1 (IntAct/HPRD) [PMID 16169070]; KBTBD4 (IntAct/HPRD) [PMID 16169070]; KRTAP10-3 (BioGRID) [PMID 25416956]; L3MBTL2 (IntAct/BioGRID) [PMID 21988832]; LIN7A (IntAct/BioGRID) [PMID 25416956, 32296183]; LIN7B (IntAct/BioGRID) [PMID 32296183, 33961781]; LIN7C (IntAct/BioGRID) [PMID 26186194, 28514442, 32296183, 33961781]; LYPLA2 (HPRD) [PMID 16169070]; MCM2 (IntAct/BioGRID/HPRD) [PMID 16169070].
MPP3 interacts with MDH1 (IntAct/BioGRID/HPRD) [PMID 16169070]; MORN2 (IntAct/HPRD) [PMID 16169070]; MTMR2 (BioGRID) [PMID 28675297]; NOA1 (IntAct/BioGRID/HPRD) [PMID 16169070]; PKNOX1 (IntAct/BioGRID) [PMID 32296183]; PLK2 (IntAct/BioGRID/HPRD) [PMID 16169070]; RAB31 (IntAct/HPRD) [PMID 16169070]; RPS2 (IntAct/BioGRID/HPRD) [PMID 16169070]; RRAGC (IntAct/BioGRID) [PMID 21988832]; SCN2A (IntAct/HPRD) [PMID 16169070]; SF3B3 (IntAct/HPRD) [PMID 16169070]; SNTG2 (BioGRID) [PMID 25416956]; SRPK2 (IntAct/BioGRID) [PMID 23602568]; TIRAP (IntAct/BioGRID) [PMID 21988832]; TMEM37 (IntAct/BioGRID) [PMID 21988832]; TOP3B (BioGRID) [PMID 35748872]; TRAF2 (BioGRID) [PMID 25416956]; TRIM25 (BioGRID) [PMID 29117863]; TRIM41 (IntAct/HPRD) [PMID 16169070]; TUBA1B (HPRD) [PMID 16169070]; ZNF655 (IntAct/BioGRID) [PMID 32296183]; ZPR1 (IntAct/BioGRID) [PMID 21988832].
MPP3 is in a complex with ACTB (CORUM) [PMID 11707406]; ACTN4 (CORUM) [PMID 11707406]; CADM1 (CORUM) [PMID 25780926]; EPB41L3 (CORUM) [PMID 25780926]; HSP90AB1 (CORUM) [PMID 11707406]; HSPA1A (CORUM) [PMID 11707406]; HSPA8 (CORUM) [PMID 11707406]; ITGB2 (CORUM) [PMID 11707406]; LAMA3 (CORUM) [PMID 11707406]; P2RX7 (CORUM) [PMID 11707406]; PI4KA (CORUM) [PMID 11707406]; PTPRB (CORUM) [PMID 11707406]; SVIL (CORUM) [PMID 11707406].